Organism: Homo sapiens
Source: Rat Genome Database disease ontology annotations
Evidence codes: IAGP association of genotype and phenotype

Genes annotated directly (1):
- CEP295 (centrosomal protein 295): IAGP from ClinVar; IAGP from OMIM; IAGP from ClinVar PMID:25741868; 1 more

Disease: Seckel syndrome 11
A disease characterized by severe primary microcephaly, short stature, developmental delay, impaired intellectual development, facial dysmorphisms, and digital abnormalities. Caused by homozygous or compound heterozygous mutation in the CEP295 gene on chromosome 11q21.
Identifier: DOID:9005900
Synonyms: SCKL11
Parent terms: is a Seckel syndrome
